# protein-DNA complex assembly (GO:0065004)

Organism: Mus musculus
Source: miEAA, GO Annotations indirect mature

microRNAs (37):
mmu-miR-466e-3p mmu-miR-669m-3p mmu-miR-717 mmu-miR-26a-5p mmu-miR-204-5p mmu-miR-466o-3p mmu-miR-466i-3p mmu-miR-340-5p mmu-miR-362-3p mmu-miR-1969 mmu-miR-467g mmu-miR-17-5p mmu-miR-802-5p mmu-miR-467f mmu-miR-466a-3p mmu-miR-410-3p mmu-miR-324-3p mmu-miR-132-3p mmu-miR-344e-3p mmu-miR-466d-3p mmu-miR-590-3p mmu-miR-335-5p mmu-miR-421-3p mmu-miR-20a-5p mmu-miR-211-5p
mmu-miR-335-3p mmu-miR-466n-3p mmu-miR-297b-3p mmu-miR-3097-3p mmu-miR-466l-3p mmu-miR-466m-3p mmu-miR-669f-3p mmu-miR-181a-5p mmu-miR-329-3p mmu-miR-466f-3p mmu-miR-190a-5p mmu-miR-344d-3p
